chromo shadow domain binding
Homo sapiens, miEAA, miRPathDB GO Molecular function mature

microRNAs (2):
hsa-let-7b-5p hsa-miR-342-5p
